Organism: Xenopus tropicalis
Source: Gene Ontology annotations
Aspect: biological process
Evidence codes: IEA electronic annotation

Genes annotated directly (1):
- glb1l (galactosidase beta 1 like): acts upstream of or within, IEA

GO term: keratan sulfate proteoglycan catabolic process
The chemical reactions and pathways resulting in the breakdown of keratan sulfate proteoglycans, which consist of a core protein linked to a keratan sulfate glycosaminoglycan. The keratan sulfate chain is composed of the repeating disaccharide unit beta-(1,4)-N-acetyl-D-glucosamine-beta-(1,3)-galactose, both of which can be sulfated.
Identifier: GO:0042340
Synonyms: keratan sulfate breakdown; keratan sulfate catabolism; keratan sulfate degradation; keratan sulphate catabolic process; keratan sulphate catabolism
Parent terms: is a proteoglycan catabolic process; is a keratan sulfate proteoglycan metabolic process
